Organism: Caenorhabditis elegans
Source: WormEnrichr library Coexpression Predicted GO Biological Process 2018
Set type: genes predicted for the term from their co-expression with genes already linked to it

Genes (195):
abch-1, acl-12, aex-5, afmd-2, aqp-4, arl-3, asp-4, ast-1, atf-4, B0205.4, B0252.1, bbs-2, bro-1, bus-17, bus-18, C26B9.5, C26C6.9, C29F7.3, C55A6.7, calf-1, cav-2, cbl-1, cdf-2, ceh-22, ceh-31,
ceh-34, ces-1, cex-2, che-13, clc-1, clec-218, clhm-1, cln-3.1, cnnm-2, coq-3, cpr-6, cpr-9, cpz-1, cpz-2, cri-2, crp-1, ctl-1, ctl-2, ctsa-1.2, cyp-33E2, cyp-34A9, cyp-37B1, D2021.4, daf-22, decr-1.1,
dhs-21, dhs-28, dma-1, dyf-18, egl-1, ehn-3, elo-5, ets-4, ets-9, F09C8.1, F14B6.6, F25E2.3, F41C3.8, F41E7.2, F48F7.3, F56F10.1, F59F5.3, fat-6, fax-1, fce-1, ftn-1, galt-1, gba-4, gcp-2.1, glc-1,
glr-8, gpa-17, gpa-9, gpx-5, gst-10, gst-42, gstk-1, gtf-2A2, hacl-1, hgo-1, his-41, hlh-13, hlh-15, hlh-6, ift-20, ifta-2, ikb-1, iscu-1, jbts-14, jun-1, K07C11.10, K12H4.7, kqt-2, lec-8, lfe-2,
lgc-20, lgc-27, lgc-28, lgmn-1, lim-7, lin-11, lin-18, lipl-5, lpr-1, lpr-4, lpr-6, mab-31, maoc-1, mdl-1, mig-17, mks-2, mks-3, mks-6, mksr-1, mksr-2, mls-1, mps-2, mrpl-41, mrps-12, mul-1,
nekl-2, nhr-69, nhr-8, nhx-1, nipi-4, nlp-40, nmgp-1, nphp-1, nspg-6, nuc-1, osm-6, pfut-1, pgph-3, plpp-1.2, pmk-3, prx-13, prx-6, psd-1, qdpr-1, R07B7.9, R07E3.1, R07E3.4, R09F10.1, rab-19, ras-1,
ric-19, sek-4, sfrp-1, sgn-1, slc-17.6, slc-25A29, slc-9B.2, smf-3, sod-3, sod-5, spp-1, spp-2, spp-3, spp-5, srp-1, srp-6, sulp-8, sym-2, T09F5.1, tap-1, tli-1, tmem-135, tmem-218, tmem-231, ttm-5,
twf-2, unc-3, unc-42, unc-98, vps-25, W02B12.1, W09D10.5, xbx-1, Y105C5A.24, Y39B6A.34, Y40H7A.10, Y51A2D.13, Y51B9A.9, Y57G11C.22, Y71F9AR.2, Y74C10AL.2, Y7A5A.1, zipt-2.1, ZK550.6, ZK792.7

Gene set: organic hydroxy compound biosynthetic process (GO:1901617)
